GAS7
Homo sapiens, miEAA, NPInter mature

microRNAs (23):
hsa-miR-527 hsa-miR-548p hsa-miR-568 hsa-miR-142-3p hsa-miR-181b-5p hsa-miR-4262 hsa-miR-196b-3p hsa-miR-302d-3p hsa-miR-181a-3p hsa-miR-4500 hsa-miR-181c-3p hsa-miR-548l hsa-miR-4458 hsa-miR-98-5p hsa-miR-5590-3p hsa-miR-656-3p hsa-miR-196a-3p hsa-miR-302b-3p hsa-miR-181d-5p hsa-miR-302c-3p hsa-miR-518a-3p hsa-miR-491-3p hsa-miR-340-3p
